microRNA: hsa-miR-10b-5p
Species: Homo sapiens
Database: ENCORI (starBase), predicted sites supported by Argonaute CLIP-seq

Targets (1271):
RAP1A, SCAMP5, PPP3CB, REXO4, SMAD2, RBBP7, ZNF827, ZNF367, TRIM2, UBE2I, ZIC5, B4GALT1, STAT6, WDR48, DENND4C, DENND6A, MKI67, SLC25A14, SPIRE1, MAP3K2, SLMAP, DESI2, HACD2, EZH1, PDCL,
LRRC8A, MOB1B, CTNNA1, NHLRC2, BAP1, GET4, VPS50, PDE4A, UNC5B, IRS4, HMGCR, DVL1, SLC17A5, PPIP5K2, FIGN, PRMT2, LANCL1, LIN7C, ZC3H12C, NECTIN4, SORBS1, ZDHHC21, SUSD6, UBE2V1, TRAF2,
DNAJB6, CDC42EP2, NR4A3, SPRTN, WDR26, CLCC1, OBSCN, RDH10, HDLBP, NFAT5, HOOK1, NT5E, POLR1B, BACE2, SLC9A6, COLEC12, ATG4D, NUDT16, NDRG3, SELENON, PISD, CHMP7, FTO, RNF215, MGRN1,
ALPL, PDE7A, RTN4R, KMT2D, GRAMD1B, SH2B1, ZCCHC24, ARRDC3, FAM219A, SYNPO, MTHFD2, SLC16A7, MAGED2, EDC4, ZNF207, NSL1, HSPBP1, FRS2, PATL1, RNFT2, PGAP1, EDEM1, LIF, RAB39A, NEDD4,
PANK2, PIK3R3, RNF125, MLEC, SLC30A4, RAB7A, MTR, SIPA1L3, RAPGEF2, CCND1, GNE, EIF4H, EFHD1, NDST1, FITM2, PRELID2, MKRN2, BPNT2, TLE3, FRAT2, COX15, HPCAL4, SNX4, B4GALT2, EEF1E1,
SEMA6B, CNOT6, AKT1, FCF1, SCD, MARCKS, TNFAIP2, ARFGAP1, BCAT1, SMCR8, ZBTB39, PEAR1, MAP3K11, GPCPD1, DYNC1LI2, HIF1A, TAF3, RORA, PLA2G15, CBX6, MAN1A2, SCAMP4, BLOC1S3, SNTB2, CNOT11,
TULP4, BOD1, ZMYM3, DDIT4, SLBP, RIMS3, IGF2, SLC35E1, URGCP, GPR63, CAV1, IL6ST, ANKS1A, KPNA6, STAT2, ARL4D, TMEM182, SYN2, GLE1, ASH1L, LTBP1, DAG1, EFR3A, RPRD1A, RFLNB,
TMEM120B, NLE1, JKAMP, SON, NCOA2, JPH1, DNAJA2, SLC45A3, SEC22C, TFAP2C, SLC6A15, PRKAA2, PPP2R5C, ZDHHC22, ORMDL3, COPZ1, SCARB2, RHOT2, CHST3, BNIP2, SOX18, ARFGEF2, ANKRD52, BHLHE40, FAM234A,
FOXM1, FAM20B, ZDHHC17, HSPA13, OSBPL1A, TGFBR1, ATAD5, SMIM7, ZNF282, SGCB, EIF1, FBN2, VAMP3, TRPM7, SASH1, CCL22, CHTF8, NHSL3, BET1L, PDHX, ERCC6, PPP6R2, TLE5, LIMD1, C11orf24,
THBD, CMTM6, SEC16A, HIC2, GOPC, FBXO45, SEC14L1, MEAK7, XXYLT1, LRP12, SDC4, EIF5A2, LRIF1, APAF1, MAZ, CCDC71L, IRAK3, EIF2S3, FAM76B, HIF1AN, CBL, PRKAR2A, PPARA, FAM78A, PCDH1,
CTDSPL, NOS1AP, ATXN2, ABHD2, CLCN5, SLC52A2, IGF2R, KCNS3, MTG2, PHC2, MESD, E2F7, AK2, C4orf46, TNPO3, UGGT1, BLZF1, CHKA, ID4, NSD1, AP000944.5, RBM7, KHNYN, ZNF714, SLC25A1,
FMNL2, CANX, SESN2, TMEM41A, AGAP3, CCP110, PURB, MAP3K3, KDELR2, RRP1B, AC132217.2, TRNT1, MAP4K4, DERL2, UBE2L3, CUX1, ASPNAT, AP4E1, CHAMP1, JUP, CERS2, ASL, EPAS1, SLC29A4, TIMM10B,
PPP6R3, YIPF5, AGGF1, ATG9A, MYCT1, TMEM248, DUSP9, XIAP, GPC4, PIM3, SELENOI, ACTG1, UTP14C, MCM5, MMADHC, MAFF, ADAMTSL1, FAM222B, AP2B1, PUM2, COPS7B, MMAB, GNL3L, TTC1, KIRREL1,
BAMBI, AGO1, SGPP1, CHCHD7, XRN1, ANK2, GDA, DHX33, ARHGEF3, CS, GATD1, TNRC6B, TP53INP1, CNPY3, ACAD9, UBQLN4, PAN2, IER2, PLEKHJ1, TRPC1, UBE2Z, DNM3, ARIH2, MPRIP, PDE1C,
MAP1LC3B, RBM27, ZNF280B, CSGALNACT2, DCP1A, KCNK1, FOXF2, CLSTN1, TGOLN2, KBTBD2, MAPK1IP1L, TSC1, EEF1E1-BLOC1S5, SIKE1, JCAD, SLC6A17, BRPF3, ATP6V1B2, EIF2AK2, DGCR2, SNX1, RFC5, KDM5A, BCL2L11, NUB1,
AHNAK, TMED9, NBL1, ARL6IP4, MTMR6, TET2, SAMD4B, GOLGA3, TMED2, HOXD10, ERLIN1, PEX5L, KDM1B, SCRN1, LRPAP1, CRTC3, ZFP36L1, MYSM1, UBIAD1, ANXA7, NNAT, SDC1, WNK1, ZKSCAN8, CREBL2,
PTGR3, ALG11, CAPN7, RIMKLB, NFIB, SLC7A1, CYTH3, ATF3, EAF1, CREBRF, TMEM109, FOXJ3, EFNB2, ATP5MC3, ABL2, DCTD, CTSB, TSKU, PDPK1, RXRA, GALNT1, PDPR, NHLRC3, PTAR1, WDFY2,
PALM2AKAP2, MOB3A, DNM2, CNOT6L, SERP1, CCNJ, SIAE, CAPN15, PARD6B, PLBD2, CHORDC1, ZNF24, PPP1R15B, SLC7A2, NOP16, CDKN1A, RBM12B, DPYSL2, PLEKHA3, BAZ2B, FOXP1, LOXL2, KIF1A, CBX4, REXO1,
ZNF692, SPATA2L, OMA1, RBSN, HID1, ZNHIT6, CD82, FEM1B, UVRAG, PAFAH1B1, GINS4, SEPTIN9, PAWR, SEPTIN8, SLC35F6, WARS1, UAP1, C1orf159, ARID3B, HMCES, RNF207, CNNM4, NUP50, GHDC, B3GALNT2,
ARPC1A, TK1, CMTM4, MKS1, TWSG1, GIGYF1, NR5A2, SLC7A11, MTMR14, RB1CC1, MAT2A, FAM3A, ARK2C, FDX1, TBC1D20, MEGF9, PKD1, TATDN2, FOXO3, ZBTB4, ZNF646, PPIE, WDR1, GUF1, DERPC,
TBC1D24, POLR3D, CCNT2, COA7, FKBP15, CDC23, RAB35, LRRC8B, FAM53C, SIRPA, NFIX, CPTP, LPGAT1, ZDHHC18, PRKCI, TAPT1, HEG1, UNKL, BLCAP, CACFD1, BAALC, ELOF1, LYSMD3, HTATSF1, GOT2,
KIF3A, FARP1, NFKBIZ, ZNRF3, KLC2, SFMBT2, BCL6, TNKS2, MDM2, AP002748.5, CRLF3, CGN, TNFRSF10B, COL4A1, PHAF1, NFYA, GRSF1, RBM33, TAF8, RARS1, NRP2, RNF121, CTSD, AMBRA1, IER3IP1,
AKIRIN1, AC004223.3, RAPH1, NIN, ZWINT, MAPK14, STIM2, ENO2, PRKACA, KLHDC10, CDK6, TOLLIP, TENT5A, MLLT10, PRKAG2, RTL6, YAP1, NSG2, ZNF197, SLC5A3, MAP3K7, IQSEC2, FAIM2, ZMYND11, SLC19A1,
SRSF1, GCLM, NF2, OAS3, MED13, LIG4, AC087721.2, IBA57, CEACAM19, HP1BP3, NELFA, SAE1, CSDE1, NUP62, PPM1L, CDKN1B, TMEM121B, RC3H2, ORC5, VPS37B, PLPPR2, ZBED10P, JPH3, ATP5MC2, TMEM101,
RBPJ, CLASP1, IFIT2, PCDH19, PRMT2IP, PTPN18, SNX12, RAB25, ATP6AP1, GSK3A, ITGB8, UBALD2, GOLPH3L, NECAP1, ZNF512B, NUDT15, ABHD3, ADAR, H2AZ2, SERBP1, CARHSP1, TRMT2A, LRRC58, AAK1, ARSK,
CBX1, NSD2, ADCY9, CDK19, PEG10, KDM4A, ZBTB43, CNIH4, TMED5, RPS3, INHBB, PHF12, POLR2D, TMEM259, LCOR, OTUD1, TP53I11, MMS22L, ARHGAP12, SLC2A4, KLHL18, MTPN, MACROD2, AC069544.1, VPS26C,
TMEM245, INPPL1, PIP4P1, ZFP91, STC2, ACTR2, NACC1, CPLX2, GSE1, GEMIN8, ANKRD13A, TRAPPC13, SORT1, CPT1A, TRA2B, PRTG, ARIH1, CLIP2, KIF1B, CCND2, VPS13D, BLOC1S4, OTUB1, ENSA, MAPRE2,
ABHD4, SEPTIN10, CHST14, ZFAND5, VEGFB, DUSP3, FMC1-LUC7L2, LRRFIP1, SNU13, OTUD5, ADAM11, CCN5, NDUFA2, SHANK3, TGFBR3, DRAM1, TFRC, PREX1, BRD4, APH1A, NCAPD2, PLXNA2, SNX11, WDFY1, CLDND1,
FBXW2, UTP15, CALU, LGALSL, R3HDM4, BAZ1B, CCDC9B, CHD2, DOC2A, FRMD4A, UBTF, NET1, RECQL4, SERPINE1, MYDGF, KANSL3, CDC14A, ZKSCAN1, DLGAP1, TP53INP2, SLC23A2, STRN, EPB41L5, SLC25A10, FHL3,
STAT3, PTK2B, BCAR1, JRK, ABCA1, RILPL2, MED9, SLC26A1, ZNF516, PPFIBP1, ADAM19, CREB1, PEX14, MSN, CREB3L2, CELF1, MPDU1, APOOL, MTF1, TDG, TMEM33, FAM168B, BCL9L, PLEKHA1, MCM10,
MID1, BIRC5, HOXB3, DYRK2, TBP, HEMK1, SAXO6, IFNAR2, DENND11, FGFR3, SLC66A2, EGR3, CDCA4, P2RX5-TAX1BP3, TAX1BP3, GABARAPL2, PRLR, MDM4, COX19, MRPS18A, FEM1A, FOXK2, RBM14, ATXN7, SRP68,
NKX3-1, AC008695.1, TENT4B, TMEM97, PTBP1, PDP1, TINAGL1, PRDM1, YWHAG, OGA, MTRNR2L1, PTPN11, TRIM25, HNRNPD, RHOU, MTX3, MED1, CPT1B, ZCCHC3, POGK, ATF2, SMURF1, FAM91A1, EPHA5, GATA3,
HNRNPU, BTBD9, EXOC8, MBP, ARNT2, GINS1, SFT2D3, PSMD13, GLTP, SUMF2, FAT1, TMT1A, KBTBD6, EXOSC6, NFX1, CFLAR, DAZAP1, H2AC6, KHSRP, RPL13A, ZNF264, ULK1, DDIAS, AC068946.2, HOXC5,
RCHY1, UBA1, SENP5, SGPL1, VGLL3, SCML1, MRTFB, GRB10, ATXN2L, ACVR1B, YWHAQ, DNAJC5, CNOT9, PSIP1, PCBD2, PLLP, STK40, TRIB3, SCAF11, PCMTD1, DKC1, RAP2A, SCARA3, POGLUT3, ICAM1,
PPM1F, MAVS, CNOT2, WIPF2, MPZL1, DOK6, OPCML, DMTF1, STK24, EXOC5, PAPOLA, MFN1, MTSS2, TBL1X, USP12, SLC43A3, GNB4, SCAMP2, KRT8, SZRD1, LPIN3, BSN, PXMP4, RHOA, LIX1L,
PLEKHA2, CTDSP2, SPPL3, TMED3, EFHD2, TIAM1, RCOR1, SMG5, ZNF280C, CDC42SE1, ALDH1A3, NBR1, ANTXR2, TADA2B, TNPO2, RNF220, CHRNA2, SPAG9, ZNF317, DBT, PHLPP2, OTUD3, UNC93B1, BBS1, TRIM11,
CNST, SH3BP2, MAPK1, WSB1, ORAI3, RCSD1, CDH5, NRBF2, RFFL, CANT1, CERT1, GINS3, UBXN2B, ATP10D, SLC7A5, SPRY4, P4HA1, ELOVL2, IQSEC1, PSD, TRAPPC6B, SYP, GPRC5A, ZC3HAV1, CAPRIN1,
SESN3, TOR1AIP2, JAM3, CASP6, CD81, U2AF2, P2RY11, NXPE3, SUN2, HOXA3, PACS1, NAGA, EHF, PANX1, POLR3K, PRPF19, SF3A3, NECTIN2, PLEKHG4, SWAP70, TMEM164, SRSF6, NCK2, ZNF134, BTBD7,
GPI, HAS3, PITPNA, CISH, IGF1R, MPP7, NECAP2, LZTS3, ACTR1A, ZC3H4, VEGFA, AFF4, BICRA, TRIB1, SSR1, GRK3, SLC22A23, THBS1, TBL1XR1, NAF1, LSM4, FADS2, TNFRSF12A, SLC38A9, LUC7L2,
CBX5, SHC1, RREB1, HPCAL1, ZDHHC7, NCDN, TPM4, SEZ6L, EXOC2, EIF1AD, PML, CACNA2D1, XPNPEP3, POFUT2, PVR, GRHL2, PCBD1, SLC25A22, FAM241A, H3-3B, MAP1B, SLC2A8, LATS1, GYG2, SRSF3,
NR1D2, WWC2, RAPGEF1, COX20, CEMIP2, C12orf76, SLC48A1, MXD4, KHDC4, HELLS, RLF, MINDY2, KIF2C, TAB1, TMEM168, PSMD3, MMP15, SLC7A6, JARID2, SORD, CDR2L, ARPC5, SLC38A1, ADAMTS1, FZD4,
TEX261, SOBP, NMT1, ERP29, PTPN4, RABGAP1, ZNF667, ID2, CDX2, CAMKK1, ANKFY1, GATA6, TMX1, ZNF273, UBE3C, DDX54, RPN1, SPTBN1, ACP3, LBR, COQ7, TMEM222, IRS2, CD44, PEDS1-UBE2V1,
NAB2, CMPK1, TMEM223, GON4L, SNX27, ATP13A3, PRRT3, MXRA7, ZNF460, POFUT1, CLASP2, ELOVL6, ANKLE2, GAS1, TMCC2, DUSP5, AREL1, DORIP1, KPNA5, ZNF451, CHKB-CPT1B, NOL6, RAPGEF5, DDHD2, NPTXR,
NFE2L1, STRIP1, RTL10, PRDX6, TFCP2L1, MVK, DDHD1, WEE1, NUP43, SMG1, COL18A1, C9orf40, SLC36A1, TMEM167B, MED15, RAPGEF6, VPS4A, SSH2, MAPK8, LIMD2, ZBTB34, USP25, STARD3, EPDR1, RPL15,
NRARP, PGAM5, FNDC3B, NDFIP2, LEMD2, NTM, SFRP1, SKA2, LONRF2, CORO1C, PDGFB, ZBTB7A, PTPRT, DSTN, GPBP1L1, FOXJ2, SIK2, SENP8, IER5, APPL2, TOB2, MTRNR2L4, PSMD8, ARHGAP35, WASF2,
INO80C, POU2F2, BACH1, TNPO1, SUDS3, ZFYVE1, RACGAP1, SERTAD3, MTF2, SLC38A12, CARD8, THOC5, WDR74, PTPRJ, NAP1L4, DPH2, MED14, B3GALT6, CLSTN2, FOSL2, FSTL1, FOXK1, ENDOD1, DCTN4, MCCC2,
WASHC4, NAT9, MAP4, KCNC3, NUSAP1, CAVIN2, KSR2, MAFK, ZBTB5, RNF114, ZDHHC9, MAPKAPK2, NKTR, CTSA, DCAF7, SETD5, RAP2B, PM20D2, NPTX1, ABL1, STK4, ITGA1, RARG, BLOC1S5, MGAT4A,
HNRNPK, UBN1, TMEM250, SLC26A2, SERTAD2, SLC25A37, TOMM40L, CDH1, SLC1A2, MACF1, SIM2, ISG20L2, BBX, GART, NOVA2, GPATCH4, WDR45B, SEMA4C, SLC38A2, ELL, ELAVL2, TSPAN9, VANGL2, TFPI, TMEM170B,
ZNF502, E2F3, MEX3D, INO80E, TAGLN2, USP46, DAB2IP, M6PR, LPL, UBE2K, LZTR1, MIEF1, SMG6, ELOVL5, IGF2BP1, TMEM123, GRB2, AC012531.3, ZBTB40, RAB21, EEIG1, SRPK1, SMAD3, ITCH, BRWD1,
CEP44, YTHDF1, AFDN, CEP15, MEX3A, MYBL1, LCA5, FADS1, DDN, FNDC3A, PXN, FLRT2, ASPH, EIF3J, ABLIM1, SUN1, ASB1, PRRC1, H3-5, FNBP1L, PAICS, NR2C2, RERE, NUFIP2, PTP4A2,
GFPT1, TNFRSF10D, R3HDM2, NXF1, GIMAP8, UBN2, SATB2, SSR3, VCL, FGFBP3, HNRNPA1, ADGRL1, CBFB, PPP4R3B, SHPRH, KDELR1, AC022384.1, POLR1G, VASH1, NSMF, FXR2
